Organism: Dictyostelium discoideum
Source: Gene Ontology annotations
Aspect: biological process
Evidence codes: IEA electronic annotation

Genes annotated directly (1):
- mcfQ (mitochondrial substrate carrier family protein): involved in, IEA

Further genes annotated to more specific terms (2):
mcfR, mcfP

GO term: coenzyme A transmembrane transport
The process in which coenzyme A is transported across a membrane. Coenzyme A, 3'-phosphoadenosine-(5')diphospho(4')pantatheine, is an acyl carrier in many acylation and acyl-transfer reactions in which the intermediate is a thiol ester.
Identifier: GO:0035349
Synonyms: coenzyme A membrane transport
Parent terms: is a coenzyme A transport; is a purine-containing compound transmembrane transport
Child terms with annotated genes: mitochondrial coenzyme A transmembrane transport (2)
